Organism: Homo sapiens
Source: Rat Genome Database Pathway Ontology annotations
Evidence codes: EXP inferred from experiment

Genes annotated directly: EXP from SMPDB (22):
EBP, HMGCR, LIPA, MVD, SC5D, TM7SF2, MSMO1, ACAT2, HSD17B7, MVK, SQLE, HMGCS1, DHCR24, GGPS1, CYP51A1, FDFT1, IDI1, LSS, PMVK, NSDHL, SOAT1, FDPS

Pathway: zoledronate pharmacodynamics pathway
The pathway of zoledronate-target interaction and of the biochemical or physiological responses to drug. Zoledronate is a nitrogenous bisphosphonate drug used to treat bone diseases. Genetic variations can cause differences in the response of the organism to the drug.
Identifier: PW:0002270
Parent terms: is a zoledronate drug pathway
